# preosteoblast

Organism: Homo sapiens
Source: Harmonizome dataset TISSUES Text-mining Tissue Protein Expression Evidence Scores
Set type: tissue
Association: protein-tissue associations from automated text-mining of biomedical literature
Measurement: association by text-mining

A mesenchymal cell that differentiates into an osteoblast. (BRENDA Tissue and Enzyme Source Ontology, BTO_0002051)

Genes (869):
RUNX2, BGLAP, ALPL, ALPG, ALPP, BMP2, SP7, IBSP, SPP1, PTH, BMP6, BMP7, TNFRSF11B, COL1A1, SPARC, GDF2, BMP3, BMP4, MSX2, TGFB1, PTHLH, DLX5, SVEP1, DKK1, NOG,
SOST, IGF1, LRP5, FGF2, VWC2L, FGFR2, RNF185, HELLS, BGN, FN1, ACP3, IHH, WNT3A, SUPT3H, DCN, OGN, PTH1R, FGFR1, FGFR3, HSF2, LRP6, SHKBP1, CHRD, KAZALD1, BMP1,
ADIG, SFRP1, OMD, CLEC2D, LTBP3, TGFB2, LTBP2, FOS, MRAS, PPARG, WNT7B, CEBPZ, SLC20A2, TWIST2, SMURF1, ATF4, UCMA, ECSIT, WNT5A, RSPO2, VDR, WNT10B, WNT4, TMED2, DLX3,
CCN4, SMAD5, VEGFA, POSTN, FZD1, TNFSF11, WDR5, MGP, SLA2, MSX1, GGPS1, EPHB4, GTF2B, LEF1, CFDP1, VCL, CLCN4, NELL1, GLI1, PSMD11, PLAA, HNF4A, TWIST1, PHEX, AFM,
APCDD1, GORASP2, RIC8B, PRDM5, BMPR1A, GLIS1, AKT1, CDH2, ACVR1B, CDH11, ETF1, STUB1, PBX1, SEBOX, NFATC1, SHH, IL6, SEMA6B, SOX9, BMP8A, BMPR2, MMP13, ROR2, DDR2, JUN,
SDC3, PTCH1, RPL13A, PLOD3, SRC, CASR, TNF, WNT1, BMPR1B, USP6, IRS1, SLC20A1, DEFB105B, WNT6, CCT2, IGFBP5, AXIN2, PCDH8, FGF1, COL1A2, HDAC3, TGFBR2, IRX5, CALCA, FGFR4,
CCRL2, PYGO2, CFD, ACVR1, PDIA3, GLIS3, SOX5, LPL, PTPN3, SMAD6, CD44, EFNB2, FOXC2, CCND1, COL4A6, PRKACA, TCF7, NPAT, PRRX1, EMC3, PTS, FOSL1, PLOD1, THBS2, FAF1,
IGFBP2, FGF18, YIPF2, MME, MATN2, PLXNA2, SOSTDC1, HTRA1, FBN1, MMP2, LAMA1, PDGFB, SLC5A3, CTSK, TDP1, WNT7A, DVL1, IGFBP3, ESR1, RGN, PANX3, CD34, CTHRC1, ITGA8, ELF4,
PSMA7, DDIT4, ESR2, CCN1, ZNF384, MEPE, PDE7B, IRX1, BAX, TSC22D3, RBM3, PDE1C, PDE7A, TP53, FGF23, PDE4A, ITGA1, CASP3, SMAD2, PDE1A, HARS1, CTSC, BRMS1, BRMS1L, DEFB103A,
ANKH, UBE3A, PSMC6, IL1B, GJA1, HOXD11, HMMR, CALCR, PDE3A, PDE4B, PTGS2, THY1, LEP, TERT, DEFB103B, SLC40A1, DDIT3, ADCY2, TNFRSF11A, CXCL12, MAPK14, INS, ACAN, MMP1, IL11,
EZH2, IFITM5, ENPP1, MCAM, DACH1, MRC2, LEPR, IL1A, MMP9, IGFBP4, COL2A1, MUL1, GPNMB, TXLNG, NFAT5, CYP27B1, HAS2, CREB1, LDLRAD4, MAP1LC3B, DSPP, KL, ERN1, OSM, PXN,
NOTCH1, SMAD4, AR, HAS1, NOS3, ODC1, IGFBP6, CCN2, MAPK8, COL10A1, CEMP1, TIMP1, ID1, MYOD1, CCL5, TGFB3, SATB2, KLF10, TMEM119, MGAM, DCSTAMP, OSR2, NACA3P, LOX, CSF1R,
HYAL3, PTGER4, VCAN, WWTR1, ITGB1, CEBPD, SMAD9, FRZB, EIF5B, PCNA, ALB, PTN, SLC6A6, HBA2, HBA1, CSF1, DKK2, NANOG, BMP5, ITGAV, SFRP2, MMP3, ATIC, CSF2, ANGPT1,
OSCAR, NR3C1, AHSG, AMELY, GPRC6A, MAPK3, JAG1, AMELX, SOX2, NES, GSK3B, HACD1, NACA, HYAL4, TGM2, GJC1, IGF2, KLK3, H4C16, H4C13, CCR1, CXCL10, PLAU, TIMP2, H4C9,
H4C11, H4C12, H4C6, H4C2, H4C4, H4C15, H4C5, H4C3, H4C8, H4C1, H4C14, MMP14, PLG, FOSB, HEY1, FABP4, DNAH8, MECOM, SFRP4, CCL2, FMOD, EGR1, WIF1, CLEC4D, INSR,
P2RX7, CLCN7, TSPO, AMBN, ANXA5, CCL3, IGFBP1, TNC, NPNT, EDN1, KREMEN2, ATP6V0D2, SMAD3, SMAD7, LTF, JUND, LTBP1, HEBP1, KNTC1, VCAM1, COL6A1, GDF5, HIF1A, RUNX1, STAT3,
SDC2, GAPDH, EIF2AK3, CAPG, PTGS1, IAPP, FLT1, FOXO1, LDLR, CA2, CYP24A1, PLXDC1, GHR, TNFSF10, FKBP11, GLB1, DDR1, DMP1, SOX4, ANXA2, NPFFR2, HDAC4, RB1, SLC2A1, GLI2,
KDR, OSTN, SIRT1, FST, ACVR2A, HIVEP3, CHD9, P2RY2, GDF6, MBTPS1, QRFPR, ICAM1, HSD11B1, PTGES, CREB3L1, TGFBR1, WWP1, GDF10, JUNB, NPPC, RXYLT1, ACP5, ESRRA, CALM3, ASPN,
CALM2, CALM1, MTOR, HAMP, CCN3, IGF1R, CREB5, MYOG, COL11A2P1, CEBPB, PHF20, ACTB, PKIG, IGSF10, MATK, PROM1, CTNNB1, GDF7, SRPX2, ITGA5, DLX6, ACTG1, HDAC9, CDKN1A, NF1,
ALCAM, DNTT, RALA, EGFL6, NOTCH2NLA, ZFYVE16, COL11A2, TCF4, COL3A1, NOTCH2, ITGAM, CSNK1A1L, SIRAL2, RAMP1, GC, PHLDA2, ADM, STAT1, HSD11B2, WNT3, RUNX3, GPR68, CA10, ANXA2R, NLK,
LPAR4, LRRC17, CSN1S1, EBF2, SEMA3A, SETDB1, S100G, SMO, B2M, RGS2, MIR17, ADAM12, DIO2, KREMEN1, CASP8, TCIRG1, EXTL2, HTR1B, GHRL, FHL2, EDNRA, ADIPOR1, STC1, MET, GHSR,
OSMR, CHAD, TRAM2, GIT1, SLC26A2, ITGB3, CD68, SERPINH1, DEFB4A, DLK1, JAK2, PTGDS, TRPV6, ERAS, EGFR, TRPV5, TLR4, DSTN, ID2, SEMA4D, SOX6, EMILIN3, MITF, TIMM10B, PRELID3B,
TRPM7, NGFR, ZNF281, PLA2G1B, HOXC8, MEF2C, NPY, IL17A, NPS, TAFAZZIN, ENO2, PPIP5K1, PKD1, CTPS1, KNG1, PAPPA, NFATC2, PDLIM7, HYLS1, FRS2, NFKBIA, CALCRL, XBP1, SLC23A2, EBF1,
PCOLCE, SPP2, GPX3, ZNF467, FASLG, IL34, TMBIM6, SH3BP2, GNAS, CXCL8, SULT1A3, ADAM19, LGALS1, PPARA, LIFR, KLF4, SLCO5A1, SDC1, CD38, MFAP2, GPER1, SMURF2, CCL13, TOB1, SLA,
PTPN11, MMD, SELENOS, VWF, GFER, S100A4, CTSS, SQSTM1, LTA, PRKD1, PTPRD, DLL1, MAP9, FBXL12, LMNA, PTK2B, SMUG1, PTPN12, BTBD16, RNASEH2A, ARID4A, ILK, HIVEP2, ITGB8, VIP,
ITGB6, FZD9, MESD, IL18, HYAL1, TNFRSF1B, MED20, GIPR, WNT11, EDDM3A, NRP1, MDM2, NR1I2, HMOX1, USHBP1, SQLE, FGF9, THPO, IRS2, PDPN, KAT2B, TMEM14A, ITGB7, IL6R, GUSB,
TFRC, PTEN, HOPX, EFNB1, WNT5B, PDZRN3, ID3, COL24A1, NOX1, RXFP2, TRAF6, NLRP12, TYRO3, CLEC3B, ARHGEF3, CDKN2A, TNFRSF1A, SRY, ETS1, KITLG, COLEC12, CAPNS1, CASP9, AREG, WNT16,
CXCL5, RFLNA, ATF6, BAMBI, AXIN1, CAT, HYAL2, TM4SF20, TTC28, MDK, ANO6, AGER, TMEM37, CTSZ, GPHA2, MED1, S100A6, MIR4315-2, MIR4315-1, CAV1, NFIL3, LECT2, BCL2L11, HOXA10, SOD2,
H3-3A, H3-3B, YY1, HSPA4, ALX4, GLI3, TAB1, SEPTIN4, PLEKHO1, PGF, HMGCR, FZD8, MAP2K3, HYOU1, TMT1A, MATN1, ATP6V0A1, ALDOA, WASF2, PLAT, BOC, ALK, ATP2B1, ADORA3, CD63,
SLC9B2, GAS6, TLR2, ITGA2, MMP10, GDF1, PLXND1, LYVE1, BAGE3, GREM1, CREBBP, PLCL1, FAM20C, RNF31, CXCR4, H3-7, THBS1, FGF4, TAC1, PGR, IL7, APOE, PRKN, GNAQ, GBA1,
NOX4, TSHR, TIMP3, PRR16, MMP8, LOXL2, IL33, PTGFRN, FZD5, ADAMTS4, ITGB4, CTF1, MIR31, IL1RN, OCSTAMP, EMP1, ADAMTS1, RETN, G6PD, RAC1, PPP1R12A, BCKDHA, ID4, DCAF13, PLS1,
NFATC3, SBDS, SCUBE3, RBPJ, AKT2, DUSP6, ADAM9, FOXC1, SERPINE1, NGF, MAZ, RSPO1, CDC42, PMF1, CDK4, TGFBI, LCK, ITGBL1, TNFRSF12A, CDH4, CSNK2A1, TRPV4, GALR1, ANGPTL4, ZBTB16,
MAPK9, PLOD2, LUM, TF, S1PR2, GALNT3, HAS3, RPS19BP1, RAC3, H2AC6, GRIN2D, CTSD, SPAM1, RXRA, SDC4, WNT9A, KCNMA1, MIR22, HHIPL2, MNX1, SLC22A8, INSL3, EMD, TNMD, IL4,
NME1-NME2, GNA11, CDH5, HDAC1, COL15A1, PTPRC, PROS1, MOSPD1, CBL, NHERF1, SMARCA4, SNX9, PRDX5, GSN, NDST3, TWSG1, TYRP1, CXCL13, KIF3A, NPR2, CCN5, FLNA, VKORC1L1, SLC45A2, CTSB,
DOK1, ZBTB2, CSK, NCAM1, NUFIP1, CRP, LIMK2, WLS, CD80, SULT1A4, DECR1, FLT3, EPHA2, PPA1, PTPRZ1, BCL2, CNMD, CDK1, PARP1
